Set: voltage-gated potassium channel activity
Species: Danio rerio
Database: FishEnrichr library Phenotype GeneRIF Predicted zscore
Set type: genes predicted for the term from their co-expression with genes already linked to it

Genes (60):
- mylpfa (myosin light chain, phosphorylatable, fast skeletal muscle a)
- cav3 (caveolin 3)
- ryr1a (ryanodine receptor 1a (skeletal))
- hsp90aa1.1 (heat shock protein 90 alpha family class A member 1, tandem duplicate 1)
- col4a5 (collagen type IV alpha 5 chain)
- smyd1b (SET and MYND domain containing 1b)
- rbm24b (RNA binding motif protein 24b)
- styxl2 (serine/threonine/tyrosine interacting like 2)
- rapsn (receptor-associated protein of the synapse, 43kD)
- fgf4 (fibroblast growth factor 4)
- gnb1a (G protein subunit beta 1a)
- tnni2a.4 (troponin I type 2a (skeletal, fast), tandem duplicate 4)
- neurog1 (neurogenin 1)
- arxa (aristaless related homeobox a)
- col4a6 (collagen, type IV, alpha 6)
- cacng2a (calcium voltage-gated channel auxiliary subunit gamma 2a)
- col18a1a (collagen type XVIII alpha 1 chain a)
- nkx6-1 (NK6 homeobox 1)
- pdlim7 (PDZ and LIM domain 7)
- dbx1b (developing brain homeobox 1b)
- tmod4 (tropomodulin 4 (muscle))
- smyd1a (SET and MYND domain containing 1a)
- frem3 (Fras1 related extracellular matrix 3)
- hoxd4a (homeobox D4a)
- ngs (notochord granular surface)
- myo18aa (myosin XVIIIAa)
- ascl1b (achaete-scute family bHLH transcription factor 1b)
- sgcd (sarcoglycan, delta (dystrophin-associated glycoprotein))
- tnnt2c (troponin T2c, cardiac)
- lhx4 (LIM homeobox 4)
- hoxc9a (homeobox C9a)
- meis3 (myeloid ecotropic viral integration site 3)
- ppp2r3a (protein phosphatase 2, regulatory subunit B'', alpha)
- atp1a2a (ATPase Na+/K+ transporting subunit alpha 2a)
- mef2ca (myocyte enhancer factor 2ca)
- myhz2 (myosin, heavy polypeptide 2, fast muscle specific)
- hoxb4a (homeobox B4a)
- egfl6 (EGF like domain multiple 6)
- nes (nestin)
- dmd (dystrophin)
- tnnt3a (troponin T type 3a (skeletal, fast))
- gja2 (gap junction protein, alpha 2)
- mybpc2b (myosin binding protein Cb)
- mybpc1 (myosin binding protein C1)
- actn3a (actinin alpha 3a)
- cacna1ab (calcium voltage-gated channel subunit alpha1 Ab)
- stac3 (SH3 and cysteine rich domain 3)
- isl2a (ISL LIM homeobox 2a)
- sgca (sarcoglycan, alpha)
- unc45b (unc-45 myosin chaperone B)
- gpib (glucose-6-phosphate isomerase b)
- nme2b.2 (NME/NM23 nucleoside diphosphate kinase 2b, tandem duplicate 2)
- tbx15 (T-box transcription factor 15)
- hoxb8a (homeobox B8a)
- gatm (glycine amidinotransferase (L-arginine:glycine amidinotransferase))
- sema3aa (sema domain, immunoglobulin domain (Ig), short basic domain, secreted, (semaphorin) 3Aa)
- mapk10 (mitogen-activated protein kinase 10)
- col11a2 (collagen, type XI, alpha 2)
- fras1 (Fraser extracellular matrix complex subunit 1)
- smyhc1 (slow myosin heavy chain 1)
